# CATSPER4 IDG ionchannel ARCHS4 coexpression

Organism: Homo sapiens
Source: Enrichr library ARCHS4 IDG Coexp
Set type: genes whose expression correlates most with the named gene across public RNA-seq samples
Resource: http://amp.pharm.mssm.edu/archs4

Genes (299):
AC004057.1 AC004967.7 AC006335.11 AC007325.3 AC008065.1 AC011043.2 AC011841.1 AC023491.1 AC026248.1 AC144568.4 ACTBP1 ADAD2 AKR1B1P2 AKR1B1P7 AL109927.1 ALG1L7P ALKAL1 ALOX12 ANAPC15 ANKRD18DP AOX3P ARMCX6 ARRDC5 ATG101 BAGE2
BANF2 BARHL1 BIN2P1 BTF3L4P1 BTF3P10 C16orf54 C5orf46 C8orf44-SGK3 CAP1P2 CATSPER3 CBFA2T3 CCDC102A CCDC116 CCT4P1 CCT5P1 CD164 CD27 CD3D CD52 CD6 CDIPTOSP CDK2AP2 CFAP95 CFAP99 CFL1P4
CHCHD2P7 CHRNA2 CLEC2A CLUHP10 CNGB3 CNN2P4 CNPPD1 CPSF6 CRIP1 CRIPT CST7 CT476828.21 CT476828.5 CTC-435M10.3 CTD-2033A16.2 CTD-2086L14.1 CTD-2132N18.3 CTD-2235C13.1 CTD-3006G17.2 CTSLP8 CYP4F25P CYP4F35P DGKZP1 DGLUCY DNM1P46
DUSP2 DUX4L18 EID3 EIF3LP1 EIF4EP5 ELMO3 ENPP7P14 F2RL3 FABP5P10 FAM169BP FAM53A FBXL22 FPGS GGT4P GHC-210E9.2 GHRHR GJD3 GLULP5 GOLGA8G GOLGA8R GOLM2P1 GP1BB GPD1L GPR18 GZMH
H2AZP1 HAPLN1 HAUS1P1 HIGD2A HIKESHI HLA-U HM190170.1 HNRNPA1P49 HTR7P1 IDH3B IGFALS IGHVII-28-2 IGLV3-13 IGSF23 IL17RC IL18R1 IL9RP3 ITGA2B KCTD9P1 KLRC3 KLRC4-KLRK1 KLRK1 L3HYPDH LAG3 LMO7DN
LRRC66 LRRIQ4 LYAR MAGEC3 MAPRE1P1 MCRIP2 MEMO1P1 MOSPD1 MRPS31P4 MTND3P22 NCBP2AS2 NCK1 NDE1P2 NKG7 NLRP2B NOSIP NPB NR0B1 NRBF2 NT5DC1 OACYLP OR2A1 OR2A42 OR2A9P OXCT2P1
PDE1C PDE4DIPP4 PFN1 PIGHP1 PLA2G12AP1 PLAAT4 POLR2MP1 POP4 POU2AF2 PPIAP29 PPP1CA PRF1 PRR13P3 PTPN2P1 PTPRQ PVRIG PVRIG2P RANP6 RBBP4P3 RBMS2P1 RNF17 RP1-102E24.9 RP1-152L7.9 RP1-228P16.1 RP11-1166P10.6
RP11-1217F2.22 RP11-122L4.2 RP11-15B17.2 RP11-18M17.1 RP11-19N8.2 RP11-244N20.7 RP11-25H11.1 RP11-267J23.4 RP11-269C4.1 RP11-277P12.6 RP11-296P7.4 RP11-29O13.1 RP11-301M17.1 RP11-314N13.10 RP11-341N2.5 RP11-360O19.5 RP11-368M16.6 RP11-428P16.2 RP11-451O13.1 RP11-454P7.3 RP11-462H3.2 RP11-482L11.1 RP11-485M7.1 RP11-50D9.4 RP11-526D8.7
RP11-544O24.2 RP11-546B8.6 RP11-550F7.1 RP11-57C19.2 RP11-586K12.13 RP11-609L3.1 RP11-613H2.3 RP11-654E17.2 RP11-673E1.3 RP11-69M1.3 RP11-707M1.1 RP11-718B12.5 RP11-744D14.1 RP11-760D2.10 RP11-793I11.1 RP11-794P6.2 RP11-958N24.2 RP13-672B3.2 RP3-406A7.5 RP4-791K14.2 RPL12P18 RPL37P25 RPL3P8 RPL5P32 RPL7AP26
RPL7L1P1 RPL7P21 RPS3P1 RPSAP12 RPSAP24 RPSAP45 RPSAP49 RSL24D1P8 RUVBL1 S1PR3 SARDH SCML4 SEL1L2 SERTM1 SGMS1 SHFL SIRPG SLC22A10 SLC49A3 SLC9A7P1 SLCO6A1 SMIM21 SMIM35 SNRPEP5 SPESP1
SPRING1 SSR2 ST13P13 ST13P20 SYTL3 THA1P THAP4 THEM6 THG1L TIMP4 TMEM114 TMEM141 TMEM175 TMSB4XP8 TOR1B TP53TG3E TRAJ33 TRAV13-1 TRAV3 TRAV8-2 TRBJ1-2 TRBJ2-2P TRBV10-1 TRBV7-3 TRBV7-9
TRGC2 TRGJ1 TRGJ2 TRGJP1 TRGJP2 TRGV1 TRGV4 TRGV9 TTLL13 TUBGCP2 UQCRBP1 UTP6 VEZF1P1 VN1R85P VPS36 XRCC6P5 YIF1A YWHAZP6 ZBTB8OSP2 ZDHHC12 ZMPSTE24 ZNF541 ZNF543 ZNF705G
